mitotic DNA replication initiation
Candida dubliniensis CD36, Gene Ontology annotations

Any DNA replication initiation involved in mitotic cell cycle DNA replication.

Identifier: GO:1902975
Synonyms: DNA replication initiation involved in mitotic cell cycle DNA replication
Parent terms: is a nuclear cell cycle DNA replication initiation; is a mitotic cell cycle process; part of mitotic DNA replication
Aspect: biological process
Evidence codes: IEA electronic annotation

Genes annotated directly: acts upstream of or within, IEA (11):
CD36_06980, CD36_32490, CD36_54950, CDC54, CDC7, DPB2, POL1, POL2, PRI2, PSF1, PSF3
